Temporomandibular Joint Dysfunction Syndrome
Homo sapiens, DisGeNET, all sources

UMLS: C0039496
Class: Disease or Syndrome

Score 0.1 to 0.3 (2):
FCGR3A TTN

Score below 0.1, mostly text-mined (22):
- CAPN3 (calpain 3)
- IL1B (interleukin 1 beta)
- IL6 (interleukin 6)
- CXCL8 (C-X-C motif chemokine ligand 8)
- BMP2 (bone morphogenetic protein 2)
- COL4A3 (collagen type IV alpha 3 chain)
- COMT (catechol-O-methyltransferase)
- CRP (C-reactive protein)
- CSF1R (colony stimulating factor 1 receptor)
- FMOD (fibromodulin)
- GTF2H1 (general transcription factor IIH subunit 1)
- ITGAL (integrin subunit alpha L)
- NFKB1 (nuclear factor kappa B subunit 1)
- CCL2 (C-C motif chemokine ligand 2)
- TNF (tumor necrosis factor)
- VCP (valosin containing protein)
- SQSTM1 (sequestosome 1)
- KHDRBS1 (KH RNA binding domain containing, signal transduction associated 1)
- NUP62 (nucleoporin 62)
- DCTN4 (dynactin subunit 4)
- MAP1LC3B (microtubule associated protein 1 light chain 3 beta)
- CMYA5 (cardiomyopathy associated 5)
